DHβE
Homo sapiens, Probes & Drugs

Targets (11):
- CHRNA3 (cholinergic receptor nicotinic alpha 3 subunit): biochemical pActivity 4.64; cellular pActivity 4.0
- MAPT (microtubule associated protein tau): biochemical pActivity 4.55
- CHRNA4 (cholinergic receptor nicotinic alpha 4 subunit): biochemical pActivity 8.44
- BLM (BLM RecQ like helicase): biochemical pActivity 6.85
- CHRNB4 (cholinergic receptor nicotinic beta 4 subunit): biochemical pActivity 4.64; cellular pActivity 4.0
- CHRNA7 (cholinergic receptor nicotinic alpha 7 subunit): biochemical pActivity 4.98
- ALDH1A1 (aldehyde dehydrogenase 1 family member A1): biochemical pActivity 4.4
- NFO: biochemical pActivity 5.05
- AMPC: biochemical pActivity 5.3
- CHRNA5 (cholinergic receptor nicotinic alpha 5 subunit): cellular pActivity 7.96
- CHRNB2 (cholinergic receptor nicotinic beta 2 subunit): biochemical pActivity 7.4; cellular pActivity 6.39
